# regulation of cellular protein localization (GO:1903827)

Organism: Danio rerio
Source: FishEnrichr library GO Biological Process GeneRIF Predicted zscore
Set type: genes predicted for the term from their co-expression with genes already linked to it

Genes (59):
abcc6a, ackr3b, ajuba, amotl2a, ccdc80, cdh1, cldnb, crabp2a, creb3l2, csnk1da, dlx3b, dusp6, elovl4b, etv5a, fgf8a, fgfr1a, gata2a, gatd3l, gbx2, gja10b, gli2a, grhl3, guca1ab.1, hes1, hey1,
hs3st3l, igf1rb, inhbb, jag1b, jmjd6, kdm6ba, klf6a, mmp11b, ndrg1b, opn1lw1, pard6gb, pax9, pde6c, prdm5, prnpa, prpf8, ptgs2a, pth1r, racgap1, rarab, rbp3, rbpja, rho, rhol, six3b,
smad1, smad3a, sulf1, tbx16l, tbx2a, tfap2a, tfap2c, tp63, trib3
